Organism: Dictyostelium discoideum
Source: Gene Ontology annotations
Aspect: molecular function
Evidence codes: IBA biological aspect of ancestor; IEA electronic annotation; ISS sequence or structural similarity

Genes annotated directly (5):
- agps (alkyl-dihydroxyacetonephosphate synthase): enables, IEA; ISS
- DDB_G0275669 (hypothetical protein): enables, ISS; IBA
- ddo-2 (D-amino-acid:oxygen oxidoreductase): enables, IEA; ISS
- ddo-1 (D-amino-acid:oxygen oxidoreductase): enables, IEA; ISS
- aif (apoptosis inducing factor): enables, ISS; IBA

Genes annotated directly: enables, IEA (29):
DDB_G0280189, DDB_G0289993, acoA, DDB_G0275585, DDB_G0270990, DDB_G0276065, DDB_G0287695, DDB_G0283303, DDB_G0285535, DDB_G0286669, DDB_G0276245, cmfB, DDB_G0288735, DDB_G0281399, DDB_G0292328, DDB_G0289697, DDB_G0291071, kmo, DDB_G0270500, coq6, DDB_G0288849, DDB_G0286363, xdh, DDB_G0269576, DDB_G0270806,
DDB_G0271340, DDB_G0269892, DDB_G0277477, DDB_G0267624

Genes annotated directly: enables, IBA (5):
- DDB_G0274205 (hypothetical protein)
- sqrdl (hypothetical protein)
- DDB_G0279137 (methylenetetrahydrofolate reductase)
- fhbB (hypothetical protein)
- fhbA (hypothetical protein)

GO term: FAD binding
Binding to the oxidized form, FAD, of flavin-adenine dinucleotide, the coenzyme or the prosthetic group of various flavoprotein oxidoreductase enzymes.
Identifier: GO:0071949
Synonyms: oxidized flavin adenine dinucleotide binding; oxidized flavine-adenine dinucleotide binding
Parent terms: is a flavin adenine dinucleotide binding
